Gene set: GOMF_FATTY_ACID_OMEGA_HYDROXYLASE_ACTIVITY
Species: Mus musculus
Database: MSigDB 2026.2.Mm, GO molecular function
Description: fatty acid omega-hydroxylase activity
Exact source: GO:0120250

Members (16):
Cyp4b1 Cyp2u1 Cyp4a29 Cyp4a12b Cyp4a14 Cyp4a31 Cyp1a1 Cyp4a12a Cyp4f14 Cyp4f40 Cyp4f15 Cyp4a10 Cyp4v3 Cyp4f18 Cyp4a32 Cyp4a30b
